# translational elongation

Organism: Arabidopsis thaliana
Source: Gene Ontology annotations
Aspect: biological process
Evidence codes: IBA biological aspect of ancestor; IEA electronic annotation; TAS traceable author statement

The successive addition of amino acid residues to a nascent polypeptide chain during protein biosynthesis.

Genes annotated directly (12):
- AT3G12915 (Ribosomal protein S5/Elongation factor G/III/V family protein): involved in, IBA
- AT2G07792 (tRNA-Tyr): acts upstream of or within, TAS PMID:8980477
- AT2G07745 (tRNA-Tyr): acts upstream of or within, TAS PMID:8980477
- AT1G33370 (tRNA-Gly): acts upstream of or within, TAS PMID:8980477
- AT2G34985 (tRNA-Thr): acts upstream of or within, TAS PMID:8980477
- AT1G57290 (tRNA-Tyr): acts upstream of or within, TAS PMID:8980477
- LOS1 (Ribosomal protein S5/Elongation factor G/III/V family protein): involved in, IBA; IEA
- URS00006CCCE9_3702: acts upstream of or within, TAS PMID:8980477
- URS0000409697_3702: acts upstream of or within, TAS PMID:8980477
- AT1G57410 (tRNA-Tyr): acts upstream of or within, TAS PMID:8980477
- AT1G57350 (tRNA-Tyr): acts upstream of or within, TAS PMID:8980477
- URS000044BDB3_3702: acts upstream of or within, TAS PMID:8980477

Genes annotated directly: involved in, IEA (21):
AT1G01100, AT1G09640, AT1G45332, AT1G57720, AT2G27710, AT2G27720, AT2G45030, AT3G08740, AT3G28500, AT3G44590, AT4G00810, AT4G02930, AT4G11120, AT4G25890, AT4G26310, AT5G24510, AT5G40040, AT5G47700, AT5G57290, RABE1b, SCO1

Genes annotated directly: involved in, IEA; IBA (12):
AT1G07920, AT1G07930, AT1G07940, AT2G18110, AT5G12110, AT5G19510, AT5G60390, eEF-1Bb1, ELF5A-1, ELF5A-3, emb2726, FBR12

Further genes annotated to more specific terms (13):
PEL1, AT2G47090, AT2G35360, AT3G62240, RACK1B_AT, RACK1C_AT, AT3G58390, emb1441, AT5G06830, AT3G60300, AT3G47610, AT5G58410, ATARCA

Identifier: GO:0006414
Synonyms: translation elongation
Parent terms: is a macromolecule biosynthetic process; part of translation
Child terms with annotated genes: cytoplasmic translational elongation (18); mitochondrial translational elongation (5)
